Top 500 up genes for SARS-CoV-2 infection Day 14 in ferret right caudal lung from GSE160824
Homo sapiens, Enrichr library COVID-19 Related Gene Sets 2021

Study: GSE160824
Set type: gene sets from coronavirus studies: infection signatures, host interactors and screen hits
Resource: https://maayanlab.cloud/covid19/

Genes (405):
SCIN, TUBB4B, SEMA4D, GDF5, IRF8, TPGS1, FAM53A, RGS14, TRMT1, MFSD2A, TMEM256, BDH1, PAFAH1B3, RRP9, DDX39A, MAP2K2, ORAI3, DAO, WAS, SPSB2, TSR3, COTL1, CRYM, MFAP3L, MZB1,
CYSRT1, GSTP1, SLC35H1, HMGCS1, HSD17B13, ARL11, MPND, AUP1, CLN3, SLC17A9, CEBPE, RPL18A, MMEL1, UBE2J2, RALY, PRELID1, STK25, PTPN18, GAPDH, TMEM61, NCF4, DHPS, PILRA, TIMM10B, VPS28,
RPS19, TIMM13, PCYT2, UBE2S, PADI2, NAGA, RAB20, RPS6KA1, RPS2, FAU, NUDCD3, SQLE, MCAT, DOK3, FBXL19, ADGRG5, FZD2, RAB24, CCR8, MLNR, GPI, HPGDS, PFKP, ENO1, PCP4L1,
CBS, OTULIN, NDUFB10, CUX2, LAD1, MBD3, PSTPIP1, LRPAP1, SFXN2, NVL, MRPL28, NR2F6, MRPL34, PGLS, UNC119, CAPN10, PPP1R14B, CORO1A, BRF1, SLC8B1, DAP3, ADRA1B, OGFOD3, PLEKHM2, BATF3,
RPL28, NUDT14, PRDX5, HS3ST6, DUS1L, DPP3, OXER1, MRPS12, PHLDB3, SLC2A6, BLVRB, TAF10, PPP1R12C, SCN9A, SURF6, HCK, CARD9, RPL12, PRPF31, MRPL55, MVD, GCDH, ARHGAP30, GPX1, HCLS1,
RPL18, GZMA, TCEA3, TRIM55, DEAF1, SIGIRR, NDUFA13, TMEM97, ELOF1, CCDC88B, ASPSCR1, LAT2, EGLN2, PWWP2B, AXIN1, INSIG1, AK1, BOLA2B, FDFT1, PPIB, ERCC1, PLCG2, RNF151, MRPL12, EPN3,
GPR68, SYTL1, FKBP1B, ACAA1, FES, MICAL1, STARD3, IL3RA, MON1A, GPR161, STK11, PGD, ACAT2, ACADVL, TKT, FCRL3, PLEKHJ1, CCT3, REXO4, CHN2, NAGK, KCNN2, TBC1D10C, RUVBL2, MBP,
AURKAIP1, DOCK2, PDLIM4, LRRC25, SPATA6L, PNKD, TONSL, FDPS, SIRT7, RPS9, SC5D, GET4, OSGIN1, TSTD1, CALML6, IL17RA, RIC8A, MYO1G, NCF1, MFSD12, CHCHD5, PPM1K, LSS, CHKB, STX6,
TCIRG1, MSMO1, FERMT3, RPL8, MCF2L2, PSMB6, TYROBP, DHCR7, SLC12A9, SEC14L2, IL32, DNPEP, STUB1, ISOC2, NAPRT, PTGES2, ARFIP2, PKD1L3, TMUB1, PYCR2, STARD10, PPM1J, STAT5A, MATK, LAPTM5,
ACAP1, MMP11, NOX5, ARHGEF38, DVL1, NT5C, NDUFV1, CEBPA, IMP4, ACOXL, CD72, ARRB2, HCST, ZAP70, VAC14, SLC25A19, CSF2RA, OGFR, VAMP5, CCL19, COQ9, HMG20B, PGP, BRMS1, CD5L,
FGD3, MCOLN1, PITPNM1, TTC38, CKS2, CMTM7, ANKRD13D, ABAT, CLCNKA, ARL6IP4, OAZ1, HNRNPAB, TALDO1, MCCC1, SYNE3, ST3GAL5, DPP7, METRNL, LMNB2, PLEKHG6, RELT, RPS5, CD244, S100A4, C4BPB,
TMEM101, MICALL2, SUSD3, SLAMF9, STX4, ARPC1B, SAMSN1, RGS19, LPIN1, MRPS11, TM7SF2, TRADD, GLRX5, SPP1, GALE, RPL36, PLCB2, PACSIN3, NDUFS6, FCRLA, RAB40C, SDHAF2, EHBP1L1, PACSIN1, PIM1,
DDX54, NT5C3B, AP5Z1, SLC4A2, ITGB2, TRPM2, MYBPC3, LRRC45, PSAT1, SLA, TUBA4A, IVD, LSP1, CDH17, EVPL, CSNK1G2, IKBKE, TEX264, PLCXD1, RASSF5, CRAT, CCM2, SCN1B, ARHGAP4, ST6GALNAC4,
NCF2, ADPRH, WDR83, FLAD1, TCF25, FGD2, MRPL23, CD48, SEPHS2, TMEM120A, SLC25A6, SHMT1, APRT, SLC25A38, RPL7A, IL12RB1, BFSP2, LRCH4, TUFM, PLK5, TFEB, BCO2, SH2D1A, KYNU, FGG,
DEF6, SIRAL2, CKS1B, ICAM3, TMEM150B, GNPTG, GCAT, ZNF839, DBNL, RPS16, SLC35F2, NOXA1, HAGH, NPY, CNN2, RPL29, GOT1, SHMT2, MPC1, UCKL1, SELENBP1, GNA15, NAA38, TBL3, SLC16A13,
FTL, RIC3, HSD17B2, ARHGEF16, S100G, PMVK, TNFAIP6, PATL2, AKT1, GLIPR1, SMG5, CCS, GPR35, GRAMD1A, CARD11, UBTD1, ALDH4A1, SLC25A11, ZBTB17, TIMM22, IRF5, FBL, PPP4C, SMDT1, TSPAN15,
RPS21, FBXW5, RASGRF1, CNDP2, FAM78A
